Organism: Homo sapiens
Source: ChEA3 tissue library, brain
Content: genes co-expressed with the factor in samples of this tissue

Co-expressed genes (299):
SLC8A1, CADM2, REPS2, ZNF483, GABRA4, AKAP11, PRKACB, SCN2A, SLC24A2, GABRB2, NALCN, GRM5, KCTD16, LONRF2, NEGR1, TMOD2, DLG2, RGS7BP, PEX5L, CPEB3, GUCY1A2, GABRG1, GRIN2A, FRMPD4, SORL1,
FRRS1L, NAPB, IPCEF1, ARFGEF3, KCNMA1, DNM3, SLC7A14, TTLL7, MYO5A, PSD3, ARHGAP20, LMBRD2, PCDH9, HLF, GABRA2, STXBP5, AJAP1, STXBP5L, NR3C2, MAP3K5, CACNB4, SAMD12, RYR2, ATP1B1, ATP8A1,
SYT16, SLC4A10, ST8SIA3, RIMS1, MBNL2, KRT222, ATP9A, SPTBN1, CNTN1, UHMK1, NRXN1, GRIA2, MEF2C, RAPGEF5, NECAB1, PREPL, KCNQ5, PRKCB, KCNA2, ATXN1, LRP1B, SV2B, SGIP1, CLIP4, CDKL5,
ARHGEF12, CALM1, ERICH3, SCN8A, CHIC1, LMO3, CREG2, GLS, EPS15, DNAJC6, GRIN2B, KIF3A, GABRB1, ATP2B1, ARAP2, HIVEP2, PLCB1, GDA, PPP3CA, ANK2, HCN1, SYNE1, ADAM22, VSTM2A, AK5,
LRRK2, MRTFB, ITPR1, SPARCL1, TLCD4, SCN1A, MYCBP2, SLC1A2, FBXW7, GFOD1, PIK3R1, ACSL6, MTURN, CNKSR2, YWHAG, TACC1, DOCK9, GABRA1, TRHDE, ARHGAP26, KCNS2, TNR, LRRC7, CACNA1E, SMARCA2,
KCNC2, UNC13C, PLPPR4, GAD2, FAM169A, KCNH1, FUT9, STEAP2, PRKAR1A, ANKS1B, DGKI, MAN1A2, IDS, RAB3C, RAPGEF4, BMPR2, RORB, PTPRT, ATRNL1, THRB, ZNF365, NCOA7, CLVS2, GABRG2, DOK6,
UBR3, SLC2A13, SECISBP2L, MYRIP, PNMA2, SHC3, RGS7, LRRTM2, OXR1, JAKMIP1, TRIM2, NAP1L2, UNC80, EFR3A, KIF5C, DNAJB14, ACVR1C, DOCK3, RANBP3L, LNPEP, OPCML, IGIP, MAP2, LSAMP, PCLO,
OGFRL1, VPS13D, CHL1, ZNF831, ARPP19, MICU3, DOCK4, ANK3, ADGRB3, CSRNP3, FMN1, SPOCK3, SH3GL3, PJA2, C11orf87, PEG3, AKT3, SYT1, LPGAT1, HERC1, MAP1A, SORBS1, PPM1K, HTR1F, DCLK1,
ERBB4, DST, PPP3R1, VPS13C, PDE4DIP, NEBL, GUCY1B1, GPR158, ARHGEF9, NTRK3, PAK3, PDZD2, PTPN11, BLTP1, GPRASP1, RIMS2, CHN1, PPFIA2, VSNL1, NR1D2, RP11-47I22.4, RXFP1, C1QL3, GRIA3, SGTB,
RORA, KCNB1, ATP13A4, PLCL1, MFSD6, ATP8B4, HTR4, KCNAB1, KCNA4, FRY, MIGA1, EPHA6, ZDHHC23, PPM1A, CLASP2, HOMER1, HTR2A, WDFY3, HSPA12A, NFAT5, CLSTN2, RBFOX1, GPR179, ATP2B2, BTBD8,
CDK14, C4orf50, NRSN1, ATP8A2, DMXL2, DLGAP1, PDE8B, EML2, SNAP25, KCNA1, MCTP1, HS6ST3, PDP1, SERINC1, MCF2L2, XK, LDLRAD4, EXOC6B, PCDH10, GXYLT1P3, MAP7, KCNH5, PRUNE2, NLK, HPCAL4,
RPL39P29, HECW2, KIF1B, TMEM132B, KIAA0319, DIRAS2, FAM135B, CAMSAP2, CAMK4, RABGAP1L, MRO, ATP6V1C1, ETNPPL, RGS4, KIAA1549L, RTN3, NAPG, PPP4R4, DGKB, NCEH1, CYLD, DIO2, SERTM1, NDFIP2

Transcription factor: PURA (purine rich element binding protein A)
